Organism: Homo sapiens
Source: Enrichr library GlyGen Glycosylated Proteins 2022
Set type: proteins carrying a glycan
Resource: https://www.glygen.org/

Genes (34):
ACE2, ANPEP, APOB, C3, C4A, C4B, CD63, COL6A2, CPE, DPP4, ERLIN1, ERLIN2, FCGBP, FKBP9, HPX, HRG, ITIH4, KLK3, LAMP1, LAMP2, M6PR, MOGS, NCAN, OS9, PON1,
PTGS2, QSOX1, SIRPA, SORT1, STT3A, STT3B, TMEM87A, TSPAN1, ZHX1

Gene set: G01650EU
